# Metamorphopsia

Organism: Homo sapiens
Source: Harmonizome dataset DisGeNET Gene-Phenotype Associations
Set type: phenotype
Association: gene-phenotype associations curated from genetic association studies
Measurement: genetic association by data aggregation from genome-wide association and other genetic association studies

Genes (18):
ABCC6 ATXN7 BAP1 BEST1 CLN6 CRX CYSLTR2 ENPP1 GNA11 GNAQ NAA15 NR2E3 PRPH2 SF3B1 TSEN2 TSEN34 TSEN54 TTPA

Link: https://www.disgenet.org/browser/0/1/0/C0271185
